Organism: Rattus norvegicus
Source: PathWhiz, Enrichment Map gene sets
Note: members projected from human orthologs

Genes (17):
Lipa, Akr1c1, Scp2, Amacr, Cyp27a1, Cyp7a1, Cyp46a1, Cyp39a1, Ch25h, Hsd3b7, Baat, Hsd17b4, Akr1d1, Cyp8b1, Acox2, Cyp7b1, Slc27a5

Pathway: Cerebrotendinous Xanthomatosis (CTX)
Identifier: PW000196
